# Signs and Symptoms, Respiratory

Organism: Homo sapiens
Source: Enrichr library DisGeNET
Set type: genes associated with a disease
Resource: https://www.disgenet.org

Genes (23):
AHR, BMP1, CD14, CEP290, CFTR, COPD, CRP, ENG, FEV, FLG, GDAP1, GSTM1, GSTM2, GSTP1, HPGDS, IGHMBP2, LCN1, NFKB1, PGPEP1, PRCP, REN, SERPINA1, TLR4
